PMC5142752-npjgenmed201637-s1.doc-0-FGFR4 FGFR4
Homo sapiens, Enrichr library Rummagene kinases

Study: PMC5142752
Set type: gene sets mined from supplementary tables of open-access papers
Resource: https://rummagene.com/

Genes (39):
- GABRA6 (gamma-aminobutyric acid type A receptor subunit alpha6)
- GSK3B (glycogen synthase kinase 3 beta)
- GNA13 (G protein subunit alpha 13)
- GATA6 (GATA binding protein 6)
- GRM3 (glutamate metabotropic receptor 3)
- HRAS (HRas proto-oncogene, GTPase)
- GNAQ (G protein subunit alpha q)
- IDH1 (isocitrate dehydrogenase (NADP(+)) 1)
- FOXL2 (forkhead box L2)
- GNA11 (G protein subunit alpha 11)
- FUBP1 (far upstream element binding protein 1)
- GNAS (GNAS complex locus)
- IGF2 (insulin like growth factor 2)
- GATA3 (GATA binding protein 3)
- IDH2 (isocitrate dehydrogenase (NADP(+)) 2)
- GATA2 (GATA binding protein 2)
- FLT4 (fms related receptor tyrosine kinase 4)
- GLI1 (GLI family zinc finger 1)
- HSP90AA4P (heat shock protein 90 alpha family class A member 4, pseudogene)
- ADGRA2 (adhesion G protein-coupled receptor A2)
- GATA1 (GATA binding protein 1)
- HSP90AA1 (heat shock protein 90 alpha family class A member 1)
- FLCN (folliculin)
- HSD3B1 (hydroxy-delta-5-steroid dehydrogenase, 3 beta- and steroid delta-isomerase 1)
- FH (fumarate hydratase)
- FLT3 (fms related receptor tyrosine kinase 3)
- FOXP1 (forkhead box P1)
- HGF (hepatocyte growth factor)
- IKBKE (inhibitor of nuclear factor kappa B kinase subunit epsilon)
- HSD3B2 (hydroxy-delta-5-steroid dehydrogenase, 3 beta- and steroid delta-isomerase 2)
- IKZF1 (IKAROS family zinc finger 1)
- FRS2 (fibroblast growth factor receptor substrate 2)
- H3-5 (H3.5 histone)
- H3-3A (H3.3 histone A)
- GRIN2A (glutamate ionotropic receptor NMDA type subunit 2A)
- FLT1 (fms related receptor tyrosine kinase 1)
- GATA4 (GATA binding protein 4)
- IGF1R (insulin like growth factor 1 receptor)
- HNF1A (HNF1 homeobox A)
